Organism: Xenopus laevis
Source: Gene Ontology annotations
Aspect: molecular function
Evidence codes: ISS sequence or structural similarity

Genes annotated directly (1):
- gckr.L (glucokinase regulator L homeolog): enables, ISS

GO term: fructose-6-phosphate binding
Binding to fructose 6-phosphate.
Identifier: GO:0070095
Synonyms: fructose 6-phosphate binding
Parent terms: is a anion binding; is a carbohydrate derivative binding
